Compound: medroxyprogesterone
Species: Homo sapiens
Database: DrugCentral

Targets (12):
- AKR1C1 (aldo-keto reductase family 1 member C1): pIC50 5.74; enzyme
- SHBG (sex hormone binding globulin): pKd 6.2; secreted
- CYP2C19 (cytochrome P450 family 2 subfamily C member 19): pIC50 5.699; enzyme
- ESR1 (estrogen receptor 1): pIC50 6.03; nuclear hormone receptor
- AKR1C2 (aldo-keto reductase family 1 member C2): pIC50 5.39; enzyme
- AKR1C3 (aldo-keto reductase family 1 member C3): pIC50 6.52; enzyme
- PGR (progesterone receptor): agonist; mechanism of action; pEC50 9.59; nuclear hormone receptor
- HRH2 (histamine receptor H2): pKi 4.561; gpcr
- ESR2 (estrogen receptor 2): pIC50 6.03; nuclear hormone receptor
- NR3C1 (nuclear receptor subfamily 3 group C member 1): pKi 7.88; nuclear hormone receptor
- NR3C2 (nuclear receptor subfamily 3 group C member 2): pIC50 5.92; nuclear hormone receptor
- AR (androgen receptor): pEC50 8.2; nuclear hormone receptor
